Gingival Diseases
Homo sapiens, Enrichr library DisGeNET

Set type: genes associated with a disease
Resource: https://www.disgenet.org

Genes (112):
ADRB3, ALDH2, ALOX15, AP3B1, APOE, BDNF, BRINP3, BTF3P11, C1R, C1S, CAMP, CCL2, CD14, CD19, CD80, CFH, CLU, COL3A1, COX8A, CRYGD, CTC1, CTLA4, CTSB, CTSC, CTSD,
CXCL10, CXCL12, CXCL16, CXCL8, CXCR4, DEFB1, DHX40, DKC1, DLK1, ELANE, F2RL1, FAM20A, FCGR3A, FERMT1, FGB, FGF3, FN1, GORAB, HIF1A, HLA-DRB1, HSPA14, HSPD1, HTRA1, IFNG, IL10,
IL12RB2, IL16, IL17D, IL18, IL1A, IL1B, IL1RN, IL2, IL22, IL2RA, IL4, IL6, IRF1, ISG20, ITGB2, LGALS9, LYST, MIR106B, MIR146A, MIR30E, MMP1, MMP2, MMP3, MMP8, MPO,
MT-CO2, NAT2, NHP2, NLRP3, NOP10, NOS3, NOTCH2, PADI4, PARN, PIN1, PLG, PPARG, PTGS2, RBM45, RTEL1, S100A2, SELE, SETD2, SLAMF7, SLC35C1, SNAP25, STAT1, TERC, TERT, TIMP3,
TINF2, TLR2, TLR4, TNC, TNF, TNFRSF11B, TNFSF11, TREM1, USB1, VDR, VEGFA, WRAP53
